Organism: Macaca mulatta
Source: Gene Ontology annotations
Aspect: biological process
Evidence codes: IEA electronic annotation

Genes annotated directly: involved in, IEA (7):
ITGA3, JAG1, SIX2, NUP107, NUP85, NUP133, DLL1

Further genes annotated to more specific terms (64):
- MTSS1 (MTSS I-BAR domain containing 1)
- IRX1 (iroquois homeobox 1)
- PAX8 (paired box 8)
- NPHS1 (NPHS1 adhesion molecule, nephrin)
- IRX3 (iroquois homeobox 3)
- NOTCH1 (notch receptor 1)
- CD34 (CD34 molecule)
- TFAP2B (transcription factor AP-2 beta)
- NPHS2 (NPHS2 stomatin family member, podocin)
- BMP7 (bone morphogenetic protein 7)
- PAX2 (paired box 2)
- KLHL3 (kelch like family member 3)
- HNF1B (HNF1 homeobox B)
- EDN1 (endothelin 1)
- WNT11 (Wnt family member 11)
- SALL1 (spalt like transcription factor 1)
- KIF26B (kinesin family member 26B)
- PKD1 (polycystin 1, transient receptor potential channel interacting)
- TCF21 (transcription factor 21)
- PKD2 (polycystin 2, transient receptor potential cation channel)
- SEC61A1 (SEC61 translocon subunit alpha 1)
- FOXJ1 (forkhead box J1)
- EDNRA (endothelin receptor type A)
- PTPRO (protein tyrosine phosphatase receptor type O)
- SULF2 (sulfatase 2)
- BMP4 (bone morphogenetic protein 4)
- WNK4 (WNK lysine deficient protein kinase 4)
- LOC114673061
- COL4A4 (collagen type IV alpha 4 chain)
- UMOD (uromodulin)
- HEYL (hes related family bHLH transcription factor with YRPW motif like)
- ACTA2 (actin alpha 2, smooth muscle)
- NOTCH2 (notch receptor 2)
- FOXC1 (forkhead box C1)
- GREM1 (gremlin 1, DAN family BMP antagonist)
- HES1 (hes family bHLH transcription factor 1)
- SULF1 (sulfatase 1)
- PECAM1 (platelet and endothelial cell adhesion molecule 1)
- ENPEP (glutamyl aminopeptidase)
- GATA3 (GATA binding protein 3)
- PDGFRA (platelet derived growth factor receptor alpha)
- IRX2 (iroquois homeobox 2)
- LGR4 (leucine rich repeat containing G protein-coupled receptor 4)
- SIX1 (SIX homeobox 1)
- OSR1 (odd-skipped related transcription factor 1)
- HS3ST3A1 (heparan sulfate-glucosamine 3-sulfotransferase 3A1)
- BASP1 (brain abundant membrane attached signal protein 1)
- SMO (smoothened, frizzled class receptor)
- COL4A3 (collagen type IV alpha 3 chain)
- FGF1 (fibroblast growth factor 1)
- PDGFRB (platelet derived growth factor receptor beta)
- NOG (noggin)
- CALB1 (calbindin 1)
- FOXD1 (forkhead box D1)
- MAGI2 (membrane associated guanylate kinase, WW and PDZ domain containing 2)
- SOX9 (SRY-box transcription factor 9)
- LHX1 (LIM homeobox 1)
- PLCE1 (phospholipase C epsilon 1)
- PROM1 (prominin 1)
- FGF2 (fibroblast growth factor 2)
- MYO1E (myosin IE)
- KLF15 (KLF transcription factor 15)
- HES5 (hes family bHLH transcription factor 5)
- WT1 (WT1 transcription factor)

GO term: nephron development
The process whose specific outcome is the progression of the nephron over time, from its formation to the mature structure. A nephron is the functional unit of the kidney.
Identifier: GO:0072006
Parent terms: is a animal gross anatomical part developmental process; part of kidney development
Child terms with annotated genes: glomerulus development (34); pronephric nephron development (2); nephron epithelium development (55); nephron morphogenesis (31); proximal/distal pattern formation involved in nephron development (5); nephrogenic mesenchyme development (2); metanephric nephron development (24)
